TG(20:4(5Z,8Z,11Z,14Z)/18:1(11Z)/22:5(4Z,7Z,10Z,13Z,16Z))
Homo sapiens, Harmonizome dataset HMDB Metabolites of Enzymes

Link: http://www.hmdb.ca/metabolites/HMDB54114
Set type: metabolite
Association: protein-metabolite associations by manual literature curation
Measurement: association by literature curation

Genes (34):
LIPG MGLL MOGAT1 CD36 APOA1 CPT1A MTTP LIPC CPT2 PNLIP APOA4 MOGAT2 DGAT1 PLB1 APOC3 PNLIPRP1 CEL P4HB CPT1B CETP PNLIPRP2 LPL MOGAT3 APOB PNPLA3
PNPLA4 APOE LIPA CES1 LIPF DGAT2 SLC27A1 APOA5 LIPE
